microRNA set: phosphatidylinositol phospholipase C activity (GO:0004435)
Species: Homo sapiens
Database: miEAA, GO Annotations indirect mature

microRNAs (399):
hsa-miR-296-3p, hsa-miR-6780a-5p, hsa-miR-423-5p, hsa-miR-4480, hsa-miR-7157-3p, hsa-miR-6867-3p, hsa-miR-548d-3p, hsa-miR-3689c, hsa-miR-4781-3p, hsa-miR-6504-3p, hsa-miR-6739-3p, hsa-miR-7851-3p, hsa-miR-4782-3p, hsa-miR-6883-5p, hsa-miR-561-5p, hsa-miR-4478, hsa-miR-3689b-3p, hsa-miR-6885-3p, hsa-miR-6777-5p, hsa-miR-384, hsa-miR-3672, hsa-miR-298, hsa-miR-224-5p, hsa-miR-4446-5p, hsa-miR-371b-3p,
hsa-miR-6880-5p, hsa-miR-4420, hsa-miR-504-5p, hsa-miR-103a-2-5p, hsa-miR-575, hsa-miR-6875-5p, hsa-miR-373-5p, hsa-miR-4743-5p, hsa-miR-4273, hsa-miR-548h-3p, hsa-miR-4659b-3p, hsa-miR-5193, hsa-miR-4664-5p, hsa-miR-5006-3p, hsa-miR-6079, hsa-miR-4651, hsa-miR-3606-3p, hsa-miR-6866-3p, hsa-miR-4762-5p, hsa-miR-4644, hsa-miR-106a-5p, hsa-let-7f-5p, hsa-miR-608, hsa-miR-6812-5p, hsa-let-7b-5p,
hsa-miR-6799-5p, hsa-miR-4649-3p, hsa-miR-6758-5p, hsa-miR-371b-5p, hsa-miR-1-3p, hsa-miR-324-3p, hsa-miR-6506-5p, hsa-miR-6829-5p, hsa-miR-5008-3p, hsa-miR-567, hsa-miR-302b-3p, hsa-miR-3194-5p, hsa-miR-573, hsa-miR-197-3p, hsa-miR-548bb-3p, hsa-miR-1200, hsa-miR-372-5p, hsa-miR-181b-3p, hsa-miR-6878-5p, hsa-miR-6864-3p, hsa-miR-188-5p, hsa-let-7g-5p, hsa-miR-466, hsa-miR-4685-3p, hsa-miR-5683,
hsa-let-7e-5p, hsa-miR-6771-5p, hsa-miR-6511a-5p, hsa-miR-328-3p, hsa-miR-6832-3p, hsa-miR-5692a, hsa-miR-1285-3p, hsa-miR-4635, hsa-miR-670-5p, hsa-miR-5589-5p, hsa-miR-6800-3p, hsa-miR-1910-3p, hsa-miR-4709-5p, hsa-miR-4723-3p, hsa-miR-4795-5p, hsa-let-7g-3p, hsa-miR-412-3p, hsa-miR-2276-5p, hsa-miR-1277-5p, hsa-miR-3674, hsa-let-7i-5p, hsa-miR-520b-3p, hsa-miR-6876-5p, hsa-miR-203a-3p, hsa-miR-297,
hsa-miR-196a-3p, hsa-miR-33b-3p, hsa-miR-2467-3p, hsa-miR-6499-3p, hsa-miR-502-3p, hsa-miR-6894-5p, hsa-miR-93-5p, hsa-miR-98-5p, hsa-miR-6737-5p, hsa-miR-6830-5p, hsa-miR-6817-3p, hsa-miR-20a-5p, hsa-miR-525-5p, hsa-miR-4680-3p, hsa-miR-3192-5p, hsa-miR-4676-5p, hsa-miR-520c-3p, hsa-miR-1273h-5p, hsa-miR-371a-5p, hsa-miR-3188, hsa-miR-4728-3p, hsa-miR-4643, hsa-miR-30b-3p, hsa-miR-6849-3p, hsa-miR-4659a-5p,
hsa-miR-4789-5p, hsa-miR-6127, hsa-miR-4753-3p, hsa-miR-3182, hsa-miR-515-3p, hsa-miR-342-5p, hsa-miR-302c-3p, hsa-miR-6747-5p, hsa-miR-508-3p, hsa-miR-3158-5p, hsa-miR-520a-3p, hsa-miR-661, hsa-miR-4721, hsa-miR-519d-3p, hsa-miR-3929, hsa-miR-217-5p, hsa-miR-6884-5p, hsa-miR-204-5p, hsa-miR-5192, hsa-miR-605-3p, hsa-miR-4710, hsa-miR-513a-3p, hsa-miR-7110-3p, hsa-miR-3179, hsa-miR-22-5p,
hsa-miR-373-3p, hsa-miR-4776-3p, hsa-miR-125a-5p, hsa-miR-1245b-5p, hsa-miR-6766-3p, hsa-miR-3975, hsa-miR-181d-3p, hsa-miR-4640-5p, hsa-miR-6126, hsa-miR-4659a-3p, hsa-miR-6737-3p, hsa-miR-425-3p, hsa-miR-7156-5p, hsa-miR-20b-5p, hsa-miR-4709-3p, hsa-miR-135b-5p, hsa-miR-4684-3p, hsa-miR-335-5p, hsa-miR-6875-3p, hsa-miR-744-3p, hsa-miR-4476, hsa-miR-372-3p, hsa-miR-6860, hsa-miR-9-5p, hsa-miR-6508-3p,
hsa-miR-3685, hsa-miR-34b-3p, hsa-miR-5089-5p, hsa-miR-6858-3p, hsa-miR-6889-3p, hsa-miR-106b-5p, hsa-miR-4662a-3p, hsa-miR-4775, hsa-miR-1827, hsa-miR-4311, hsa-miR-1224-3p, hsa-miR-490-3p, hsa-miR-544b, hsa-miR-4257, hsa-miR-8065, hsa-let-7c-5p, hsa-miR-660-3p, hsa-miR-146a-5p, hsa-miR-4653-3p, hsa-miR-149-3p, hsa-miR-526b-3p, hsa-miR-513c-3p, hsa-miR-6732-3p, hsa-miR-5189-5p, hsa-miR-4287,
hsa-miR-146b-5p, hsa-miR-302b-5p, hsa-miR-3187-5p, hsa-miR-302a-3p, hsa-let-7a-5p, hsa-miR-92a-3p, hsa-miR-3689d, hsa-miR-3202, hsa-miR-939-3p, hsa-miR-1913, hsa-miR-4446-3p, hsa-miR-6797-5p, hsa-miR-219a-5p, hsa-miR-4768-3p, hsa-miR-181b-2-3p, hsa-miR-520h, hsa-miR-8083, hsa-miR-485-5p, hsa-miR-4493, hsa-miR-302d-3p, hsa-miR-3612, hsa-miR-4510, hsa-miR-4717-3p, hsa-miR-6893-5p, hsa-miR-665,
hsa-miR-8485, hsa-miR-6768-5p, hsa-miR-5186, hsa-miR-3611, hsa-miR-4735-5p, hsa-miR-5589-3p, hsa-miR-542-3p, hsa-miR-4731-5p, hsa-miR-4324, hsa-miR-4500, hsa-miR-31-5p, hsa-miR-17-5p, hsa-miR-4659b-5p, hsa-miR-1298-5p, hsa-miR-6785-5p, hsa-miR-7160-5p, hsa-miR-21-5p, hsa-miR-8084, hsa-miR-339-5p, hsa-miR-3689a-3p, hsa-miR-17-3p, hsa-miR-192-5p, hsa-miR-6890-5p, hsa-miR-483-3p, hsa-miR-4307,
hsa-miR-3180-5p, hsa-miR-6745, hsa-miR-7847-3p, hsa-miR-2467-5p, hsa-miR-4726-5p, hsa-miR-331-3p, hsa-miR-3126-5p, hsa-miR-520e-3p, hsa-miR-2116-5p, hsa-miR-7151-3p, hsa-miR-129-5p, hsa-miR-4703-3p, hsa-miR-590-3p, hsa-miR-4458, hsa-miR-429, hsa-miR-4448, hsa-miR-520g-3p, hsa-miR-6856-5p, hsa-miR-106a-3p, hsa-miR-6129, hsa-miR-4693-3p, hsa-miR-4438, hsa-miR-18a-3p, hsa-miR-548ac, hsa-miR-3661,
hsa-miR-670-3p, hsa-miR-148a-5p, hsa-miR-186-3p, hsa-miR-5000-5p, hsa-miR-1248, hsa-miR-6867-5p, hsa-miR-6769b-3p, hsa-miR-6130, hsa-miR-4755-5p, hsa-miR-511-3p, hsa-miR-383-5p, hsa-miR-211-5p, hsa-miR-6134, hsa-miR-1294, hsa-miR-6819-5p, hsa-miR-4802-3p, hsa-miR-26b-5p, hsa-miR-223-5p, hsa-miR-200b-3p, hsa-miR-940, hsa-miR-873-3p, hsa-miR-6892-3p, hsa-miR-215-5p, hsa-miR-6888-5p, hsa-miR-3616-5p,
hsa-miR-369-3p, hsa-miR-6868-3p, hsa-miR-4306, hsa-miR-4428, hsa-miR-650, hsa-miR-1288-5p, hsa-miR-501-3p, hsa-miR-6086, hsa-miR-6851-5p, hsa-miR-612, hsa-miR-3143, hsa-miR-509-5p, hsa-miR-335-3p, hsa-miR-7113-3p, hsa-miR-4277, hsa-miR-584-3p, hsa-miR-4418, hsa-miR-3183, hsa-miR-520d-3p, hsa-miR-6845-3p, hsa-miR-214-3p, hsa-miR-130b-5p, hsa-miR-6809-3p, hsa-miR-4452, hsa-miR-6853-5p,
hsa-miR-6746-5p, hsa-miR-552-5p, hsa-miR-4728-5p, hsa-miR-377-5p, hsa-miR-4722-5p, hsa-miR-3142, hsa-miR-205-5p, hsa-miR-1914-3p, hsa-miR-202-3p, hsa-miR-6873-5p, hsa-miR-570-3p, hsa-miR-190a-3p, hsa-miR-1249-3p, hsa-miR-302d-5p, hsa-miR-526b-5p, hsa-miR-1249-5p, hsa-miR-548z, hsa-miR-5197-3p, hsa-miR-510-3p, hsa-miR-4469, hsa-miR-363-5p, hsa-miR-6807-3p, hsa-miR-765, hsa-miR-5582-5p, hsa-miR-631,
hsa-miR-6779-5p, hsa-miR-6720-5p, hsa-miR-4445-5p, hsa-miR-4677-5p, hsa-miR-509-3-5p, hsa-miR-6133, hsa-miR-6804-5p, hsa-miR-616-5p, hsa-miR-3973, hsa-miR-7106-5p, hsa-miR-302e, hsa-miR-5590-5p, hsa-miR-107, hsa-miR-6807-5p, hsa-miR-6715b-5p, hsa-miR-6873-3p, hsa-miR-3614-5p, hsa-miR-7154-3p, hsa-miR-8075, hsa-miR-6500-3p, hsa-miR-34a-5p, hsa-miR-519e-3p, hsa-let-7d-5p, hsa-miR-6760-5p, hsa-miR-5011-5p,
hsa-miR-619-5p, hsa-miR-1237-3p, hsa-miR-145-3p, hsa-miR-520a-5p, hsa-miR-6726-3p, hsa-miR-512-3p, hsa-miR-155-3p, hsa-miR-766-5p, hsa-miR-6512-3p, hsa-miR-8053, hsa-miR-137-3p, hsa-miR-27b-3p, hsa-miR-185-5p, hsa-miR-4522, hsa-miR-4789-3p, hsa-miR-200c-3p, hsa-miR-6717-5p, hsa-miR-6808-5p, hsa-miR-4269, hsa-miR-371a-3p, hsa-miR-4325, hsa-miR-30c-5p, hsa-miR-516b-5p, hsa-miR-302c-5p
